# asparaginase activity

Organism: Sus scrofa
Source: Gene Ontology annotations
Aspect: molecular function
Evidence codes: IBA biological aspect of ancestor; IEA electronic annotation

Catalysis of the reaction: L-asparagine + H2O = L-aspartate + NH4+.

Genes annotated directly (2):
- ASPG (asparaginase): enables, IEA
- ASRGL1 (asparaginase and isoaspartyl peptidase 1): enables, IEA; IBA

Identifier: GO:0004067
Parent terms: is a amidase activity
